Delftia acidovorans: curated Gene Ontology annotations
Source: UniProt-GOA
Evidence codes: EXP inferred from experiment; ISS sequence or structural similarity; ND no data

2,4-dichlorophenol 6-monooxygenase activity (molecular function, GO:0018666)
- tfdB (2,4-dichlorophenol 6-monooxygenase): enables, ISS

NADH-dependent peroxiredoxin activity (molecular function, GO:0102039)
- ahpC (Alkyl hydroperoxide reductase C): enables, ISS

asparaginase activity (molecular function, GO:0004067)
- ansB (Glutaminase-asparaginase): enables, ISS

dihydrolipoyllysine-residue succinyltransferase activity (molecular function, GO:0004149)
- sucB (Dihydrolipoyllysine-residue succinyltransferase component of 2-oxoglutarate dehydrogenase complex): enables, ISS

manganese ion binding (molecular function, GO:0030145)
- P83707 (Superoxide dismutase [Mn/Fe]): enables, ISS

poly(3-hydroxybutyrate) depolymerase activity (molecular function, GO:0050526)
- phaZCac (Poly(3-hydroxybutyrate) depolymerase): enables, EXP PMID:9406404

superoxide dismutase activity (molecular function, GO:0004784)
- P83707: enables, ISS

cellular_component (cellular component, GO:0005575)
- tfdF (Maleylacetate reductase): is active in, ND

cytoplasm (cellular component, GO:0005737)
- ahpC: located in, ISS

extracellular region (cellular component, GO:0005576)
- phaZCac: located in, EXP PMID:9406404

removal of superoxide radicals (biological process, GO:0019430)
- P83707: involved in, ISS
